Organism: Canis lupus familiaris
Source: Gene Ontology annotations
Aspect: molecular function
Evidence codes: IEA electronic annotation

Genes annotated directly (2):
- SLC22A1 (solute carrier family 22 member 1): enables, IEA
- SLC22A2 (solute carrier family 22 member 2): enables, IEA

Further genes annotated to more specific terms (4):
SLC29A2 SLC28A3 SLC29A1 SLC29A3

GO term: pyrimidine nucleoside transmembrane transporter activity
Enables the transfer of a pyrimidine nucleoside, a pyrimidine base covalently bonded to a ribose or deoxyribose sugar from one side of a membrane to the other.
Identifier: GO:0015214
Parent terms: is a nucleoside transmembrane transporter activity
Child terms with annotated genes: cytidine transmembrane transporter activity (3); uridine transmembrane transporter activity (4)
